Organism: Homo sapiens
Source: Harmonizome dataset GWASdb SNP-Disease Associations
Set type: disease
Association: gene-disease associations by manual GWAS curation
Measurement: genetic association by data aggregation from genome-wide association and other genetic association studies

Genes (15):
- PEAR1 (platelet endothelial aggregation receptor 1)
- GLIS3 (GLIS family zinc finger 3)
- LDLRAD4 (low density lipoprotein receptor class A domain containing 4)
- MME (membrane metalloendopeptidase)
- IPCEF1 (interaction protein for cytohesin exchange factors 1)
- LDHAL6A (lactate dehydrogenase A like 6A)
- PCGF5 (polycomb group ring finger 5)
- ANKS1B (ankyrin repeat and sterile alpha motif domain containing 1B)
- ZNF583 (zinc finger protein 583)
- NEURL1 (neuralized E3 ubiquitin protein ligase 1)
- CASC15 (cancer susceptibility 15)
- IRAG1 (inositol 1,4,5-triphosphate receptor associated 1)
- SGCZ (sarcoglycan zeta)
- KCNQ1 (potassium voltage-gated channel subfamily Q member 1)
- DNAAF9 (dynein axonemal assembly factor 9)

Set: blood platelet disease
Link: http://jjwanglab.org/gwasdb/gwasdb2/gwasdb2/go_trait/DOID:2218
